Organism: Homo sapiens
Source: miEAA, miRPathDB GO Biological process mature

microRNAs (1):
- hsa-miR-203a-3p

microRNA set: positive regulation of Fc-gamma receptor signaling pathway involved in phagocytosis
